# LINC02739

Organism: Homo sapiens
Source: Enrichr library lncHUB lncRNA Co-Expression
Set type: genes whose expression correlates most with the named gene across public RNA-seq samples
Resource: https://amp.pharm.mssm.edu/lnchub/

Genes (100):
- CHRNB1 (cholinergic receptor nicotinic beta 1 subunit)
- DBP (D-box binding PAR bZIP transcription factor)
- ISCU (iron-sulfur cluster assembly enzyme)
- PIGBOS1 (PIGB opposite strand 1)
- SH2B1 (SH2B adaptor protein 1)
- PEBP1 (phosphatidylethanolamine binding protein 1)
- FBXL9P (F-box and leucine rich repeat protein 9, pseudogene)
- SCRN2 (secernin 2)
- ACADVL (acyl-CoA dehydrogenase very long chain)
- RILP (Rab interacting lysosomal protein)
- BDH2 (3-hydroxybutyrate dehydrogenase 2)
- ABHD14B (abhydrolase domain containing 14B)
- DRC4 (dynein regulatory complex subunit 4)
- LMF1 (lipase maturation factor 1)
- UQCC5 (ubiquinol-cytochrome c reductase complex assembly factor 5)
- ABHD14A (abhydrolase domain containing 14A)
- UBXN6 (UBX domain protein 6)
- DEF8 (differentially expressed in FDCP 8 homolog)
- STAR (steroidogenic acute regulatory protein)
- LZTS2 (leucine zipper tumor suppressor 2)
- VSTM4 (V-set and transmembrane domain containing 4)
- CDK10 (cyclin dependent kinase 10)
- FDXR (ferredoxin reductase)
- LYRM9 (LYR motif containing 9)
- CEMP1 (cementum protein 1)
- CRTAP (cartilage associated protein)
- CYP21A2 (cytochrome P450 family 21 subfamily A member 2)
- LONP1 (lon peptidase 1, mitochondrial)
- COQ10A (coenzyme Q10A)
- UROD (uroporphyrinogen decarboxylase)
- AMHR2 (anti-Mullerian hormone receptor type 2)
- TK2 (thymidine kinase 2)
- POR (cytochrome p450 oxidoreductase)
- BLOC1S1 (biogenesis of lysosomal organelles complex 1 subunit 1)
- TPCN1 (two pore segment channel 1)
- SPAG7 (sperm associated antigen 7)
- LRMDA (leucine rich melanocyte differentiation associated)
- AKIP1 (A-kinase interacting protein 1)
- MGARP (mitochondria localized glutamic acid rich protein)
- NAGLU (N-acetyl-alpha-glucosaminidase)
- NR5A1 (nuclear receptor subfamily 5 group A member 1)
- SLC8B1 (solute carrier family 8 member B1)
- PHF1 (PHD finger protein 1)
- PRDX5 (peroxiredoxin 5)
- ST3GAL5 (ST3 beta-galactoside alpha-2,3-sialyltransferase 5)
- ENKD1 (enkurin domain containing 1)
- MAP3K15 (mitogen-activated protein kinase kinase kinase 15)
- TSPAN4 (tetraspanin 4)
- ASH2L (ASH2 like, histone lysine methyltransferase complex subunit)
- GNPTG (N-acetylglucosamine-1-phosphate transferase subunit gamma)
- SMIM10L2A (small integral membrane protein 10 like 2A)
- TMEM42 (transmembrane protein 42)
- NR1H2 (nuclear receptor subfamily 1 group H member 2)
- SIGLEC11 (sialic acid binding Ig like lectin 11)
- MXRA7 (matrix remodeling associated 7)
- CYP11A1 (cytochrome P450 family 11 subfamily A member 1)
- NR1D1 (nuclear receptor subfamily 1 group D member 1)
- EDA (ectodysplasin A)
- CTNNAL1 (catenin alpha like 1)
- ORAI3 (ORAI calcium release-activated calcium modulator 3)
- GHDC (GH3 domain containing)
- LURAP1 (leucine rich adaptor protein 1)
- RDH5 (retinol dehydrogenase 5)
- WDR13 (WD repeat domain 13)
- MRPL40 (mitochondrial ribosomal protein L40)
- MICA (MHC class I polypeptide-related sequence A)
- NDUFC1 (NADH:ubiquinone oxidoreductase subunit C1)
- C2CD2 (C2 calcium dependent domain containing 2)
- SAT2 (spermidine/spermine N1-acetyltransferase family member 2)
- KLHDC8B (kelch domain containing 8B)
- DEXI (Dexi homolog)
- MAN2C1 (mannosidase alpha class 2C member 1)
- HELQ (helicase, POLQ like)
- NDUFAF3 (NADH:ubiquinone oxidoreductase complex assembly factor 3)
- KIFC3 (kinesin family member C3)
- STOML1 (stomatin like 1)
- MAMSTR (MEF2 activating motif and SAP domain containing transcriptional regulator)
- PJVK (pejvakin)
- MTFR1L (mitochondrial fission regulator 1 like)
- PRKACA (protein kinase cAMP-activated catalytic subunit alpha)
- HYI (hydroxypyruvate isomerase (putative))
- SLC41A3 (solute carrier family 41 member 3)
- TNFRSF12A (TNF receptor superfamily member 12A)
- TMEM120A (transmembrane protein 120A)
- SGSH (N-sulfoglucosamine sulfohydrolase)
- MIEF2 (mitochondrial elongation factor 2)
- FDX1 (ferredoxin 1)
- PARP3 (poly(ADP-ribose) polymerase family member 3)
- SPG7 (SPG7 matrix AAA peptidase subunit, paraplegin)
- TEX264 (testis expressed 264, ER-phagy receptor)
- APBB3 (amyloid beta precursor protein binding family B member 3)
- BORCS7-ASMT (BORCS7-ASMT readthrough (NMD candidate))
- SULT2A1 (sulfotransferase family 2A member 1)
- ARL6IP4 (ARF like GTPase 6 interacting protein 4)
- EPOR (erythropoietin receptor)
- HACL2 (2-hydroxyacyl-CoA lyase 2)
- RPS27L (ribosomal protein S27 like)
- TMEM143 (transmembrane protein 143)
- SIRT4 (sirtuin 4)
- AS3MT (arsenite methyltransferase)
